Set: PMC8260656-41467 2021 24380 MOESM4 ESM.xlsx-ERG EZH2-ENHANCED ERG
Species: Homo sapiens
Database: Enrichr library Rummagene transcription factors
Study: PMC8260656
Set type: gene sets mined from supplementary tables of open-access papers
Resource: https://rummagene.com/

Genes (456):
AASS, ACSS1, ADARB1, AFF1, AFF2, AGBL4, AKAP6, AKR1D1, ALK, ANK3, ANKIB1, ANKRD28, ANKRD29, ANKS1B, AP3B1, AP3S1, ARAP2, ARB2A, ARFIP1, ARHGAP28, ARHGAP29, ARHGEF1, ARID1B, ARMC8, ASAP1,
ASB9, ATAD2, ATL1, ATP10A, ATP11B, ATP6V1E2, ATP6V1G1, ATP8A2, ATP8B2, ATRX, ATXN3, ATXN7L1, AVEN, BAG2, BCAP29, BICD1, BMF, BMI1, BTNL9, C2CD4C, C5, CA13, CACNA1B, CADM1, CADPS,
CAMKK2, CAPSL, CASP2, CASQ2, CBLC, CCDC146, CCDC40, CCDC57, CCDC60, CCDC77, CCDC91, CD14, CDH2, CDKN2A, CENPO, CEP128, CEP192, CEP350, CERS6, CFAP92, CHD6, CHL1, CHN2, CHRM2, CHRNB2,
CIT, CLTC, CNST, CNTN4, COL24A1, COL27A1, COL4A3, COMMD3-BMI1, COPB1, CPEB4, CPLX2, CREB5, CSMD2, CSMD3, CTNNA2, CTNNA3, CYB5R4, CYP27B1, CYP3A43, CYP3A5, DAB1, DENND1A, DGKB, DGKI, DHODH,
DHX32, DHX35, DIAPH1, DIO2, DISC1, DLG2, DLX4, DMGDH, DNAAF11, DNAH12, DNAH7, DNAH8, DNAJB4, DNAJC6, DNASE2B, DOCK10, DOCK2, DOCK4, EGR1, EIF3H, EIF4EBP1, ELF2, ELMO1, ELOVL6, EMX1,
ENOX1, ENOX2, ENTPD5, EPB41L4B, ERC2, ERCC6, ERG, ERP44, ESPN, ESRRG, EXOC5, EXOC6, EXT1, F13B, F9, FAF1, FAM13A, FAM78A, FANK1, FBXO41, FGF12, FGF14, FHOD1, FIBCD1, FIP1L1,
FMN1, FMNL2, FNBP1L, FNDC3B, FNIP2, FOXB1, FRYL, FSCN2, FSIP2, FUT8, GABBR2, GABRB3, GALNT1, GBE1, GDAP1, GHR, GHRHR, GLRA3, GNAI1, GNAQ, GOLM1, GPATCH2, GPR158, GPR65, GPR85,
GRIA1, GRIK4, GRIN2B, GRIP1, GUCY1A2, H1-3, HDAC9, HECW2, HERC3, HERC4, HLCS, HMGXB4, HOXA10, HOXA11, HOXB7, HOXC4, HS6ST2, HSPBAP1, HUS1, HYLS1, IGFBP1, ITGA4, ITGB2, KAT6A, KCNB2,
KCND2, KCND3, KCNH5, KCNJ6, KCNN2, KCNQ3, KCTD3, KDM4C, KDM6A, KITLG, KLHL12, KLHL35, KLHL9, KSR2, LCLAT1, LCOR, LEF1, LHX4, LIMS1, LIPH, LNX1, LRBA, LRP2, LRRCC1, LTN1,
MACF1, MACROD2, MAL2, MAP2K4, MAP4K5, MARK1, MAT2A, MCM9, MCTP2, MED12L, MEF2A, MEGF6, MEP1A, METTL6, MGAT5B, MICAL2, MICU1, MIPOL1, MKLN1, MSH6, MSX2, MTBP, MTFR1, MTMR2, MTMR3,
MYBL1, MYBPC1, MYO10, MYO1B, MYO1D, MYO5B, MYO6, MZF1, NARS2, NAV3, NCALD, NCKAP1, NEDD4L, NEK10, NEUROG3, NFIB, NIN, NKX6-1, NLGN1, NLRP3, NMD3, NMNAT2, NOSTRIN, NPL, NR1I2,
NR5A2, NRXN1, NT5DC1, NUDCD1, NUDT12, NUDT16, OGG1, ONECUT2, OPRK1, ORC5, OXGR1, OXR1, PAG1, PAPPA2, PAPSS1, PAX5, PAX6, PCSK2, PDE10A, PDE6A, PDIA5, PDLIM5, PFKFB1, PGLYRP2, PHACTR3,
PIGV, PIK3AP1, PIK3R3, PIN4, PLA2G5, PLCB1, PLCXD2, PLD1, PLOD2, POLA1, POU6F2, PPM1H, PPP1R16B, PPP6R3, PRKAR2B, PRKCE, PRKCH, PRKD1, PRKD3, PRKG2, PRKRIP1, PRKX, PRKY, PRR15L, PSD3,
PTP4A3, PTPRO, PUM2, PUSL1, RAB30, RABL3, RAD52, RALGAPA2, RANBP3L, RAP1GAP2, RASSF8, RBM18, RERE, RHOBTB1, RIMBP2, RIMS1, RIMS2, RNGTT, ROCK1, ROS1, RPA3, RYR3, SAMD3, SCAPER, SCN3B,
SCN8A, SCUBE1, SDAD1, SDK1, SEC24D, SEC61A2, SETD3, SGIP1, SGMS1, SH3D19, SH3RF1, SH3RF2, SH3TC2, SHANK2, SHOX2, SHROOM3, SLC17A1, SLC22A15, SLC25A13, SLC25A36, SLC29A2, SLC30A8, SLC35F2, SLC37A2, SLC38A4,
SLC43A1, SLC45A4, SLC6A1, SLC9A5, SLCO5A1, SMC6, SMOX, SNAP91, SND1, SNX25, SOX6, SPEF2, SPHK2, SPOCK1, SRGAP1, SRPK2, ST18, STEAP2, STEAP4, STK3, STK32A, STYK1, SULF1, SUPT3H, SYBU,
SYT5, TANC2, TBC1D4, TBCEL, TBPL1, TFEC, TGFA, THRB, THSD7A, TLE1, TMCC3, TMEM117, TMEM125, TMEM181, TMEM63C, TMEM71, TNFAIP8, TNFRSF11B, TNFSF10, TNIK, TNS3, TOX, TPD52, TRANK1, TRIM36,
TRIO, TRMT1L, TRPS1, TTC7A, TTK, TTPA, TXNDC16, UBR3, UTP6, UTRN, VPS13B, VPS13C, VRK2, VTI1A, VWDE, WDFY3, WWP1, XPNPEP3, XPOT, XXYLT1, ZBTB1, ZCCHC7, ZDHHC9, ZMYND8, ZNF12,
ZNF124, ZNF136, ZNF18, ZNF24, ZNF670, ZNRF2
